Organism: Escherichia coli K-12
Source: Gene Ontology annotations
Aspect: molecular function
Evidence codes: IBA biological aspect of ancestor; IDA direct assay; IEA electronic annotation; IMP mutant phenotype

Genes annotated directly (4):
- ahpC (alkyl hydroperoxide reductase, AhpC component): enables, IBA
- bcp: enables, IDA PMID:10644761; IBA
- tpx: enables, IDA PMID:7499381; IEA; IBA
- btuE: enables, IDA PMID:20621065

Complexes and other annotated entities (1):
- Alkyl hydroperoxide reductase complex: enables, IMP PMID:11717276

GO term: thioredoxin peroxidase activity
Catalysis of the reaction: [thioredoxin]-dithiol + H2O2 = [thioredoxin]-disulfide + H2O.
Identifier: GO:0008379
Synonyms: thiol peroxidase activity; TPx activity; TrxPx activity
Parent terms: is a thioredoxin-dependent peroxiredoxin activity
